Experiment (factor, PMID, method, cell type, species): FOXP2 23625967 CHIPSEQ PFSK1ANDSKNMC HUMAN
Species: Homo sapiens
Database: ChEA3, literature ChIP-seq library
Content: genes bound by the factor in one published ChIP-seq study

Putative targets (835):
MUC2, TPGS1, RNF11, IGHV1OR21-1, EGFL7, SQSTM1, LINC00324, TRIM27, JADE2, CLTC, UBALD2, ZBTB46, KRT18, ABTB1, WNT7B, GSTA4, MYO1B, PHLPP1, OSBPL6, KAT6A, ARID2, RARS1, TMEM41A, BCL3, ANGPT2,
RLF, H2AC6, SLC2A9, DUSP10, VARS1, TARBP1, ATP6V1C2, MIR1538, RSBN1L, PTP4A2, EIF4EBP1, MEIS2, SKIL, STOML1, MIR548C, NUP133, MYC, CERT1, CTBP1, SOCS2, ABHD14A-ACY1, KLF10, IRAG1-AS1, RPS27L, MIR1289-2,
GDF6, RUSC2, TRIM55, STARD4, CDC45, ZNHIT3, SLC6A6, DTNBP1, MRPS28, AZI2, RAP2A, SF3A3, VAPB, PEDS1-UBE2V1, HYAL3, STARD5, RFK, SH3D19, CRTC2, LAP3, PARP14, CXCL12, SERINC2, BTBD10, LRRK1,
ADGRA2, LPIN1, CYSTM1, DSCC1, ZNHIT1, PGK1, MMUT, CSNK2B, HSPA8, FZD9, HES1, PIDD1, CARD10, WDR37, VPS13D, MIR422A, ECE1, MOSPD1, RFC2, KMT2B, TCEA2, CAMKK1, TBC1D19, GGA2, CPQ,
TPST1, FGD5, ELN, CBX6, H2AZP1, SOX12, ZNF277, ARL3, FEZF1, ANXA2R, HARBI1, PLXDC2, STK38, SNU13, ZNRF3, VPS37B, ABCB10, GSG1, GGCX, PAFAH2, CAMKMT, TSC22D4, HUS1, MFNG, MTCH1,
NCS1, CATSPER1, PSMA7, SMOX, SYNCRIP, RAI14, SEPSECS, SP3, APC, DIABLO, KCNT2, PLEKHM3, TXN2, LRRC27, UBA52P6, ANKRD35, TAF4, TONSL, BHLHE40, IFNGR2, CALML4, TNRC18, PPP1R35, FAM8A1, INO80C,
NUGGC, APOL5, DRAP1, SEM1P1, STK17A, TBPL1, CAPZA2, NR2F1, SCOC, SSU72, EYA1, PHF3, NCOA3, CBLL1, MBOAT7, SIGLEC9, TSHZ3, TBL1X, SPRED2, NKD2, XPO7, IRF6, SEMA7A, CHIC2, ANP32E,
WWC1, HIBADH, CLASP2, CCDC28A, CYCS, TIAM2, ICOSLG, SAR1A, CPA5, FAM135A, TAB1, LAGE3, PGAP1, DNAJB6, ARRDC3, NFATC2, CYP7B1, LIF, PPOX, DHX33, VPS41, SMAD7, DUSP4, TENT5A, INSIG2,
ZNF692, IL1R1, PNRC1, CTNNBL1, ENG, RPL3P6, MID1IP1, SH3BP5L, ACOT13, SERINC3, PPP1R21, RPL7L1, BNIP3L, TIMM9, BTBD1, TSKU, NPM1P6, MMP16, GUCA1B, HENMT1, ALDH1L1, MNT, DHTKD1, NCOR2, AUH,
OSTN, ZSWIM4, NARF, RASA3, PKP1, PLB1, FCHO2, TENM1, CBX8, IRF2BPL, PABPC1, PRKRIP1, RPL23AP4, SERTAD2, CPA1, PRDX6, EIF2B3, CAPNS1, LRRC15, SLC66A1, OGT, TPRG1, KLHDC3, CHPF, UHRF1,
MAFK, SPCS2, INO80E, SKIDA1, SEC13, AGO1, VCPKMT, SLC25A45, KCTD20, PDGFC, DHRS3, APP, ADRA1A, MCM4, GALNT15, PDGFRB, ELOVL6, BCR, NRSN2, KLHDC10, SPRY1, STK40, TNPO1, KRI1, HMGB2,
IREB2, PXDN, CSRNP1, OPALIN, PSMD3, RNA5SP146, FIBP, DYNLT5, RICTOR, SNAI2, TMEM50B, CRISPLD1, OGFOD2, GAPDHP71, WDR48, MFN2, RABGEF1, TNS1, SUB1, PCDH1, GEMIN5, PURB, SLC2A4RG, MIR1913, CEP43,
CPEB2, FIS1, CTAGE14P, EEF2K, SLC10A3, KLHDC2, ZMIZ1, ARID1B, LZTS1, ZBTB33, CCNT1, ZHX1, ILK, MN1, CEBPB, SPACA3, SNRPE, CTIF, TM9SF3, DCP1B, HLX, SUSD2, ZFAND3, S100A16, NUPR1,
SNORD83B, FOXP1, MEPCE, NECAP2, BCOR, VPS18, PFN3, JUP, SRP72P2, SORL1, MIR139, LCTL, GAS2L1, ELF4, YTHDC1, SPRY2, FGD2, PHIP, CITED2, SPOP, GARIN4, SLC19A1, ZMPSTE24, CTF1, UBASH3B,
FGFRL1, TFR2, CHP1, RIOK3, MIR656, SNRPA1, MIR619, NDUFV2, CCT8L1P, RLIM, ACTN4, UBALD1, PKM, ZNF839, TSC1, KPNB1, CUL7, IBA57, INPP5K, DACT3, PCBP2, SLC35B3, RNA5SP88, ADPRS, PLTP,
MEMO1, MYT1, BMP10, TRHR, ZNF704, RNA5SP89, YIPF4, SEMA4C, RFXAP, SUPT3H, RASGEF1A, LHFPL6, EXT1, PDK4, BLOC1S4, BCAP31, ZNF710, CBX4, ETS1, HGF, AKAP9, GLRX2, GRB7, EIF2D, GAS1,
H3-3A, NADK2, PSMA1, SPATA2L, PRDX4, ZNF282, ARHGEF4, RBM22, ZNF33B, CCDC117, UBE3C, YPEL5, HBP1, MAPRE2, RBFOX2, CERK, SFXN1, PRRT3, PDIA5, CDK13, EBF3, ABHD17A, MAP3K13, BAIAP3, BACH2,
ASPG, TM2D3, MIR33B, MIR100, BROX, FCN2, RNU2-3P, SPAST, ZFX, BCLAF1, ANO5, RHOB, MIR598, SEMA3E, MIR151A, FAM167A, ATPAF2, STAT4, DUSP14, CORO2B, SYNJ2, PUM1, PRKCE, ELOA, EHBP1L1,
LRRFIP2, ANGPTL2, ARHGEF12, PYROXD2, PCMT1, MIOS, SBF2, RPS26P11, RUNX1T1, TPCN1, MIR1204, NTMT1, EPC2, INSRR, ULK1, RNA5SP194, TMEM44, HMOX2, NEK1, CFAP92, DDX20, PTBP3, HECW2, GXYLT1, ETNK1,
CCND3, ZNF425, FRAT2, TSLIG3B, METTL27, ETF1, RPRD1A, HEBP2, PLA2G4A, CP, FOXP4, ING3, YY1, SCX, NR1D1, SLC16A1, PGPEP1L, FCGR2A, FTL, NAA20, USP25, NAP1L5, VIRMA, CACNA1C, MASTL,
UBE2Z, ZER1, ADAM8, MTA2, UGP2, RNY4P16, CIB4, PIM3, RC3H1, SCARB1, MIR766, FAM43A, RBBP8, GAL, RBM17, OTUD1, PRKAG2, PIGP, SOCS6, PARD6A, CNOT8, LASP1, GNB2, PDGFRL, KLF9,
TYW5, TBX15, DENR, PPP4C, CLIC4, FAR1, ADA2, NES, EXO1, EPAS1, PSMG4, CLN8, CCDC50, FBXL19, SH3TC1, RBPJ, TGFBR3, MIR193A, TYRO3, LAMTOR1, RNA5SP428, OMA1, YWHAB, SCLT1, MIR661,
CNPPD1, KDM3B, PDIA3, HTR2A, KIZ, INSC, LNPK, RNA5SP394, STAG2, MIR199A1, AASDH, UBB, SLC44A3, DAZAP2, UBA6, FLT4, BRD3, MIR1208, GNA12, GGNBP2, ABCA1, SPRYD7, FBRS, INHBA, ZNF407,
IL31RA, RALGDS, CHD3, TACC2, GTPBP1, STAT3, NABP1, PFDN4, NUP58, IFT70A, AGAP3, ATAD2, ERLEC1, TRA2B, SRSF7, MTHFR, ZBTB7B, CDC42EP1, FKBP9, ATP6V0E1, SEMA5B, RFESD, KRT7, ZNF697, TMEM222,
LIN54, MLN, GNL2, TGFBR2, R3HDM4, CYC1, CSNK1G2, CD55, SERPINE1, WDFY1, PITRM1, UNCX, OGA, SUN2, NDFIP2, PARP1, BCAR1, KXD1, IDH3G, NFIA, NDRG1, MIR629, LNX1, CRY2, MTF2,
GJD2, RAB6A, MAP3K8, DOCK5, GTSE1, BORCS5, RPIA, TNS3, PIK3IP1, FBXO32, RTKN, RRM2B, RNA5SP372, ADAM28, PKNOX1, SMPDL3A, SMAD3, DISC1, PPP1CC, PPP1R3D, NFKB1, RBM45, WDR35, CLXN, CIC,
WNT10A, UBE2B, LHCGR, FRAT1, ALOX5AP, ADGRG3, GPR146, EIF4EBP2, ITPKB, IGSF21, METTL8, TMEM127, PLK3, GPSM1, OSBPL2, BTF3P12, SPATA2, CDH17, IRF2BP2, TNFSF8, HEY2, PDK1, STX18, ICE2, FOXO3,
UBL7, MIR1301, PRKCD, TNFRSF1A, CENATAC, YWHAQ, LNPEP, ZNF395, FAM86C2P, HDDC2, LDLRAD3, THBS1, RSAD1, ASB1, MAN2A2, MIR612, ATG2A, CHAC1, GOT2, ALDH1A3, SLC29A4, CYP26B1, WSB1, PTPN14, TMEM170A,
SAP30, NOCT, CTDSP2, PIP4K2A, CREBL2, GNB1, FNBP4, PYCR2, EML4, CDK2AP2, KLF15, CENPC, HVCN1, AP5S1, TMEM41B, CRBN, MIR642A, PSAP, TFDP2, PPP2R5B, DEPTOR, TGM2, TMSB4XP8, RAB7A, TEAD3,
SECISBP2, NR3C1, MEIS1, ZZEF1, PPIF, BIRC6, ADARB1, EEF1E1, SPTY2D1, HS3ST4, AP4M1, BANP, POU3F3, ARB2A, AHNAK, ZBTB2, COL6A3, SLC6A19, GSR, JPH1, LMO2, PHPT1, EPM2A, DDIT4, TSFM,
IGF2BP3, FUBP1, TFPI, LINC00173, SLC22A4, RNU6ATAC2P, BAG6, ARAP3, ORAI1, RNY4P10, SESTD1, FLYWCH1, FKBP5, NDUFS2, ITGB5, VAV2, GEMIN8, CLUH, MTMR14, ATXN2L, GSTP1, CABIN1, CCDC159, SIDT2, DNAJC6,
KAT2B, CRABP1, ADAMTS16, MIR550A1, PRMT3, TRIM23, GPC4, TUT1, DNMT3A, BTF3P7, MBD5, DUSP11, PLXNA2, CUTC, ECI1, PPM1D, ARF3, PPM1G, TIMP2, CYP27C1, GNG4, FTH1, HSF2BP, PRSS55, FNTA,
PDS5A, CSAD, TPRG1L, TNFRSF10B, ABCF1, CRELD2, ATG7, PRKAR2A, SLC25A16, TBC1D15, PCMTD1, TRAPPC10, FANCE, MAST2, MIR483, USH2A, EIF4B, AMZ1, SLC38A10, STAMBPL1, MYO16, PDE3B, SLC12A6, ASAP1, SREBF2,
FAM53B, CACUL1, SDK2, TOB2, RAD21, DPYSL2, CBX7, PAPPA, SCARA5, MKRN1
